Organism: Mus musculus
Source: Mouse Genome Informatics, Mammalian Phenotype annotations of single-gene genotypes

Genes whose perturbation gives this phenotype (6):
- Ccm2 (cerebral cavernous malformation 2): Ccm2<tm1.1Kwhi>/Ccm2<tm1.1Kwhi> PMID:19151728
- Efnb2 (ephrin B2): Efnb2<tm1Kln>/Efnb2<tm1Kln> PMID:11163240
- Kdr (kinase insert domain protein receptor): Kdr<orv>/Kdr<orv> PMID:21305688
- Fgfr1 (fibroblast growth factor receptor 1): Fgfr1<tm2Jrt>/Fgfr1<tm2Jrt> PMID:12514106
- Ranbp1 (RAN binding protein 1): Ranbp1<Gt(S17-6E1)1.1Sor>/Ranbp1<Gt(S17-6E1)1.1Sor> PMID:25452572
- Pbx1 (pre B cell leukemia homeobox 1): Pbx1<tm1Mlc>/Pbx1<tm1Mlc> PMID:11566859

Further genes annotated to more specific terms (24):
Hand2, Grb2, Foxo1, Prdm1, Mapk7, Nrp1, Aldh1a2, Med12, Hoxa1, Ripply3, Ptch1, Pax9, Med23, Csnk2a1, Elp1, Tbx1, Itgb1, arco, Mib1, Ednra, Gata3, Edn1, Rdh10, Hif1a

Phenotype: abnormal second pharyngeal arch morphology
any structural anomaly of the second arch which contributes to the development of the stapes, styloid process, hyoid bone, stylohyoid ligament, muscles of facial expression, stapedius muscle, stylohyoid muscle, and lining of the palatine tonsils
Identifier: MP:0006338
Synonyms: abnormal hyoid arch morphology; abnormal second branchial arch morphology
Parent terms: is a abnormal pharyngeal arch morphology
Child terms with annotated genes: small second pharyngeal arch (14); absent second pharyngeal arch (12); abnormal second pharyngeal arch artery morphology (7)
